# U937_HAEMATOPOIETIC_AND_LYMPHOID_TISSUE

Organism: Homo sapiens
Source: Harmonizome dataset CCLE Cell Line Proteomics
Set type: cell line
Association: gene-cell line associations by differential expression of genes across cell lines
Measurement: protein expression by mass spectrometry

Acute Myeloid Leukemia cell line (Cancer Cell Line Encyclopedia)

Genes (325):
CRELD2, SYTL1, LMCD1, FOXO1, NUBP1, RBIS, BAD, CKMT1A, TLR3, C6orf47, KIAA0586, TBPL1, NUP214, CYB5R4, PCCA, ZCCHC7, MARK2, INA, GTF3C5, CDIPT, PLEK2, S100A2, GTPBP10, EXT1, SERPINF2,
IRF4, ITGBL1, GET4, TMEM185B, CRYBG2, PGRMC2, GATM, SCARB2, EFCAB14, TPM4, SDCBP, PALM2AKAP2, FAM89B, KDM6A, SUPT4H1, E2F3, GLMP, SDF2L1, WDFY2, COX6A1, CDH2, ASXL3, CNNM2, H2BC1, FITM2,
DLAT, PLBD1, PNPLA4, KLHL7, BORCS7, PPM1E, C19orf33, SLC52A1, FDPS, MECR, PEBP1, LAMTOR2, PLXNB3, MAPK8, ERCC5, PLSCR1, RPSA, CCDC86, UBA52, CD2AP, RFX2, JDP2, UBE2S, HBS1L, GUK1,
S100A6, GNG4, LMAN2L, AFAP1L2, CNNM4, DDB1, JMY, RXRG, B3GNT3, ILF2, UQCRQ, SNAPC3, RAC1, BAZ2B, SUMO2, SGPP1, SLC50A1, SCN11A, PSMA5, DDX41, ZNF579, ADNP, NPTN, DCAF6, PCGF2,
ASAH1, GPRIN3, MARCHF6, TUBB4A, WDR43, HDAC2, PJA1, RAB22A, PTP4A2, WRAP73, RPL30, NOL7, BCL3, TRPV2, SLC25A15, EGLN1, ATXN2, RANBP1, IKZF3, RBBP5, KBTBD4, RBM7, H1-0, ZSCAN18, CPS1,
NCOA2, LOXL3, GMNN, GABARAPL2, SELENOS, IWS1, TSPAN15, CARD19, FBXL6, MMS19, PYCR1, ZDHHC13, SF3B3, PHF14, LSM3, RPS28, KIF18A, ACTR3, OGFOD3, UPF2, FUNDC2, ANKRD13D, PSMD4, MFSD12, ZNHIT6,
RNF14, ULK1, SF3A2, ZNF8, WFS1, PLEC, HSPA14, AK1, TRIM29, RB1, NUDT9, CFB, MAPRE3, ZC3H12C, NCOA7, COBL, RBMS1, AP1B1, AP2S1, AMPD3, ALDH3B1, GOLGA2, RMND5A, UPP1, SHARPIN,
EIF4G3, PLG, ACYP1, FGFR1, BRAF, TMEM63B, RAB8A, VSIG10, RLIG1, STARD10, PTBP2, DHRSX, NHP2, HTRA2, C9orf40, JUP, SDHA, HSD17B4, NOP16, MAN1B1, RAB23, RAB11B, NUCKS1, MAK16, NIPSNAP2,
SNRNP70, AKT3, TBL1XR1, FKBP7, DDIT3, ALDH1A2, INPP5K, APMAP, TRPT1, UBE2M, NEBL, CCDC50, TMED8, EFEMP1, UBE2Q1, DYNLRB1, DPYSL4, ATP2C1, DHX30, GCC2, C1R, EEF1B2, NAXD, ARFIP2, B4GALT7,
IFNAR1, TMCO6, RPRD2, SAFB2, TRIM72, UBASH3A, PDHA1, SPCS1, MAP4K2, TMEM263, MRPL49, SYNGAP1, EIF3K, TACO1, PURA, LRTM3, BRCA2, NR2C2, MTRES1, S100A9, POC1B, MAN1A1, RDH13, EPHX4, TSR3,
REPS1, LSG1, EP300, TPM2, SDF4, TNFRSF21, AP5M1, UBE2V1, LRRC1, AGO4, CHCHD7, GRB7, DDR1, NDUFS8, SLC3A2, JMJD8, PCYT2, WAPL, FAU, YAF2, CHMP1B, UBAC2, GRHPR, PIGO, KIN,
GDI1, RPL9, PNP, OSBPL5, RASEF, MAPK9, FOSL1, SVIP, NDUFA12, PUSL1, ZNF593, ATP6V1E1, ALB, DHX36, KIF11, PHC1, RPP21, MRPL14, ME2, AKR1C1, STK38L, DDX5, MAPKAPK3, GULP1, CDKN1A,
TEAD3, PLCD3, UBL4A, SLC25A20, ITFG1, ZC3H7A, NECTIN2, KMT2E, TMEM205, ASXL2, HMCES, TEX10, IFI35, RNF214, BCL9, TBC1D22A, MXRA5, MRPS18A, POLR1C, PWP1, PRP4K, FHIP1B, CYFIP1, MGST1, L1CAM

Link: https://depmap.org/portal/cell_line/U937_HAEMATOPOIETIC_AND_LYMPHOID_TISSUE
